Organism: Mus musculus
Source: Enrichr library MGI Mammalian Phenotype Level 4 2024
Set type: genes associated with a phenotype
Resource: http://www.informatics.jax.org/

Genes (30):
- Agrn (agrin)
- Agtpbp1 (ATP/GTP binding protein 1)
- Arhgap10 (Rho GTPase activating protein 10)
- Cfap276 (cilia and flagella associated protein 276)
- Chkb (choline kinase beta)
- Clcn1 (chloride channel, voltage-sensitive 1)
- Ctsf (cathepsin F)
- Eef1a2 (eukaryotic translation elongation factor 1 alpha 2)
- Gabpb1 (GA repeat binding protein, beta 1)
- Galc (galactosylceramidase)
- Gria2 (glutamate receptor, ionotropic, AMPA2 (alpha 2))
- Ighmbp2 (immunoglobulin mu DNA binding protein 2)
- Lamc1 (laminin, gamma 1)
- Lrrc8a (leucine rich repeat containing 8A VRAC subunit A)
- Ltn1 (listerin E3 ubiquitin protein ligase 1)
- Lyst (lysosomal trafficking regulator)
- Mapt (microtubule-associated protein tau)
- Met (met proto-oncogene, receptor tyrosine kinase)
- MORC2
- Psap (prosaposin)
- Ndrg1 (N-myc downstream regulated gene 1)
- Plp1 (proteolipid protein (myelin) 1)
- Qki (quaking, KH domain containing RNA binding)
- Scn8a (sodium channel, voltage-gated, type VIII, alpha)
- Slc12a6 (solute carrier family 12, member 6)
- Smn1 (survival motor neuron 1)
- Spart (spartin)
- Sptbn4 (spectrin beta, non-erythrocytic 4)
- Syne1 (spectrin repeat containing, nuclear envelope 1)
- Usp14 (ubiquitin specific peptidase 14)

Set: Paraparesis MP:0009434
